Kelley-Seegmiller syndrome pathway
Homo sapiens, Rat Genome Database Pathway Ontology annotations

Identifier: PW:0001938
Synonyms: HPRT deficiency pathway; partial hypoxanthine guanine phosphoribosyltransferase deficiency pathway
Parent terms: is a gout pathway
Evidence codes: EXP inferred from experiment

Genes annotated directly: EXP from SMPDB (37):
- ADA (adenosine deaminase)
- ADCY10 (adenylate cyclase 10)
- ADSL (adenylosuccinate lyase)
- ADSS2 (adenylosuccinate synthase 2)
- AK1 (adenylate kinase 1)
- AMPD1 (adenosine monophosphate deaminase 1)
- APRT (adenine phosphoribosyltransferase)
- ATAD1 (ATPase family AAA domain containing 1)
- ATIC (5-aminoimidazole-4-carboxamide ribonucleotide formyltransferase/IMP cyclohydrolase)
- DGUOK (deoxyguanosine kinase)
- ENTPD5 (ectonucleoside triphosphate diphosphohydrolase 5)
- ENTPD8 (ectonucleoside triphosphate diphosphohydrolase 8)
- GART (phosphoribosylglycinamide formyltransferase, phosphoribosylglycinamide synthetase, phosphoribosylaminoimidazole synthetase)
- GDA (guanine deaminase)
- GMPR (guanosine monophosphate reductase)
- GMPS (guanosine monophosphate synthase)
- GUCY1A2 (guanylate cyclase 1 soluble subunit alpha 2)
- GUCY1B1 (guanylate cyclase 1 soluble subunit beta 1)
- GUK1 (guanylate kinase 1)
- HPRT1 (hypoxanthine phosphoribosyltransferase 1)
- IMPDH1 (inosine monophosphate dehydrogenase 1)
- ITPA (inosine triphosphatase)
- NME6 (NME/NM23 nucleoside diphosphate kinase 6)
- NT5C2 (5'-nucleotidase, cytosolic II)
- NUDT2 (nudix hydrolase 2)
- NUDT5 (nudix hydrolase 5)
- PAICS (phosphoribosylaminoimidazole carboxylase and phosphoribosylaminoimidazolesuccinocarboxamide synthase)
- PDE10A (phosphodiesterase 10A)
- PDE4D (phosphodiesterase 4D)
- PFAS (phosphoribosylformylglycinamidine synthase)
- PNP (purine nucleoside phosphorylase)
- PPAT (phosphoribosyl pyrophosphate amidotransferase)
- PRPS1L1 (phosphoribosyl pyrophosphate synthetase 1 like 1)
- RRM1 (ribonucleotide reductase catalytic subunit M1)
- RRM2 (ribonucleotide reductase regulatory subunit M2)
- TXN (thioredoxin)
- XDH (xanthine dehydrogenase)
